Organism: Drosophila melanogaster
Source: FlyEnrichr library GO Biological Process GeneRIF
Set type: genes linked to the term through PubMed papers that mention both

Genes (13):
- Csp (Cysteine string protein)
- hh (hedgehog)
- GABPI (beta4GalNAcTB pilot)
- app (approximated)
- Ykt6 (YKT6 v-SNARE)
- Tg (Transglutaminase)
- Hip14 (Huntingtin-interacting protein 14)
- Ppt1 (Palmitoyl-protein thioesterase 1)
- hpo (hippo)
- beta4GalNAcTB (beta1,4-N-acetylgalactosaminyltransferase B)
- rasp (rasp)
- ft (fat)
- 192347

Set: protein palmitoylation (GO:0018345)
